Organism: Rattus norvegicus
Source: Rat Genome Database disease ontology annotations
Evidence codes: ISO sequence orthology

Genes annotated directly (1):
- Magt1 (magnesium transporter 1): ISO from OMIM; ISO from ClinVar PMID:18455129

Disease: congenital disorder of glycosylation Icc
A congenital disorder of glycosylation type I characterized by developmental delay, impaired intellectual development, and mild facial dysmorphism associated with abnormal serum transferrin isoelectic focusing consistent with a type 1 pattern that has material basis in hemizygous mutation in the MAGT1 gene on chromosome Xq21.1.
Identifier: DOID:0111839
Synonyms: CDG1CC; congenital disorder of glycosylation type 1cc; congenital disorder of glycosylation type Icc
Parent terms: is a congenital disorder of glycosylation type I; is a X-linked recessive disease
